Organism: Xenopus laevis
Source: Gene Ontology annotations
Aspect: cellular component
Evidence codes: ISS sequence or structural similarity

Genes annotated directly (1):
- mau2.S (MAU2, sister chromatid cohesion factor S homeolog): part of, ISS

GO term: Scc2-Scc4 cohesin loading complex
A eukaryotically conserved heterodimeric protein complex (comprising adherin and the chromatid cohesion factor MAU2/Scc4/Ssl3) required for the loading of a cohesin, complex onto DNA.
Identifier: GO:0090694
Synonyms: Mis4-Ssl3 cohesin loading complex
Parent terms: is a SMC loading complex
